NHLH2 (nescient helix-loop-helix 2)
Homo sapiens, ChEA3 tissue library, other lower GI

Content: genes co-expressed with the factor in samples of this tissue

Co-expressed genes (300):
OSTCP6, RP11-216M21.8, RP11-72I18.1, LACRT, CH17-39B16.5, ANP32BP3, RPL7P61, CTD-2571E19.3, RP11-322E11.1, RCN1P1, SUMO2P20, RPL31P2, TMEM114, OR7E62P, UNC93B3, RPL36AP53, CTD-2535L24.2, NDUFAF4P1, RPL7L1P9, RP5-966M1.4, OTOG, ANXA2P3, ZNF652P1, VSNL1, SAMD11P1,
CHMP4BP1, RP11-573D15.1, TERF2, RP11-579D7.8, SLC25A17, AC004129.9, BOLA2P2, AL354828.1, RP11-648O15.1, HTR5A, EBPL, PIF1, TTLL7, AC005229.7, DACH2, ZNF157, RP11-49K24.5, AC208162.1, AC225828.1, AC254847.1, CNBD2, DDX50P1, KCTD9P6, ZNF766, CGAS,
TMED10P2, RNF170, ECD, ABCA13, ZKSCAN5, OR10H1, KARS1P2, UNK, RPL12P44, FTH1P21, SLC25A27, RPL29P7, AC004893.10, HOXA5, RP11-167N4.5, AC092569.2, CCDC27, RIMKLA, RP11-405F3.2, RP1-228P16.7, KLK14, PPFIA1, RASSF9, SLCO6A1, RPL23AP21,
CA14, HSPE1P8, GCNT7, SKA2, CCNB1IP1P2, RPSAP66, MYBPH, TUBBP9, PCGF6, RP11-438F14.10, OR2W2P, NPIPA7, ELAVL2, RP11-455B2.9, FAM90A17, WDR87, ARPC3P2, MYADML, FIMP1, GPRC6A, FGF20, RP11-420L9.2, KPNA7, OR52N4, GPX8,
TMEM244, RPS23P4, LAMTOR3P1, RP4-667H12.4, C10orf55, RP11-244K5.7, UBTFL6, VPS50, KLF14, RP11-574M7.2, FRG2B, RPL19P20, DENND2A, NANOS3, LL0XNC01-105G4.3, AC006466.5, RP11-551G24.3, HIGD1AP5, TRBV26, OR11H4, VN1R34P, VWC2, SNAI3, TRAV39, VWCE,
ZNF603P, DDX43P2, UQCRBP1, AC008810.1, AL135745.1, RP3-461F17.1, NANOGNBP3, KCNK16, AC019097.7, OR9G4, SHMT1P1, CTB-47B8.1, AC006994.3, UEVLD, RP11-166N6.1, CTD-2542C24.3, A4GNT, USP27X, AC013410.2, RP11-521C10.1, FOXL2, RLN3, DSTYK, RP4-576H24.4, AP000403.3,
OR9R1P, FAM149B1P1, RUNX1T1, RP11-972P1.8, CREG2, LIPN, AC068831.17, ELFN1, RP3-403A15.5, NUDT19, RP4-717M23.2, SMN2, RP11-314A20.1, RP11-316J7.4, HNRNPA1P32, COX6CP12, MTFMT, SERTM1, AC010492.2, RP11-857B24.2, CBFA2T3, RP11-844G16.1, CLEC6A, ADGRE3, SCRT1,
RP4-733B9.1, GJA1, C2orf66, HAUS1P1, RBM22P12, AC007969.4, RP11-810K23.6, PRELID3BP5, DSTNP5, RP11-144A16.4, RP11-331H2.4, CYCSP51, RP11-632K21.3, RP11-787P24.2, RPS20P2, AC005786.3, TARDBPP2, OR7E136P, AC093899.3, AC096582.8, OR6R1P, AC007253.1, RP11-379B18.1, RP3-347M6.3, UBQLN4P1,
RP11-88H1.1, RP11-116O11.2, CTC-505O3.1, RP11-478C6.4, NXF4, PPP4R4, KATNBL1P6, HYLS1, KYNUP3, CTD-2192J16.17, RP5-964H19.2, RP11-448N3.1, PPIAP20, GALNT17, LETM1, AF165138.7, RPL5P27, AC105402.3, RP1-81D8.5, HMGB1P17, SLC5A8, VN2R10P, CXADRP2, GNGT2, GYS2,
RPS3AP14, RP11-545J16.1, AC242988.1, RFESDP1, RP3-455H14.1, EIF2S2P3, SHCBP1, CCPG1, RHEBP2, PCBP2P3, REN, TSPAN16, AC236040.1, RP11-686D22.3, ZNF506, IL2, RND1, FYTTD1P1, TASL, SLC51A, IGSF6, RBISP1, MTND3P10, UBXN2A, PSMD5,
RP11-831F12.4, RP13-643D4.1, RP11-475C16.1, ZNF14, OR2T10, CYP3A51P, NDUFA5P3, RP11-146F11.2, LLNLF-18A12.1, DUXAP6, LIX1L, FUT1, RP11-38O23.3, NUP43, ATP5F1AP2, NF1P1, VN1R107P, BET1P1, MTCO2P16, BMP15, MEIKIN, SPATA18, CYCSP32, ARHGAP42P1, GMNC,
MTCO2P1, CLEC1B, RP11-829H16.2, LRRIQ3, P2RY14, MTND4P10, AC108463.2, PIGB, LARP1BP1, WDR31, DPPA3P1, HSPA1L, MTND6P24, TRAV35, EIF4EP1, GINM1, ELOCP21, SUCNR1, WDR12, IGKV2OR2-7, IGKV2OR2-7D, FBXO4, AC020915.2, UCN, RP11-798G7.4
